Organism: Homo sapiens
Source: MSigDB 2026.2.Hs, GO cellular component

Members (20):
APP APOA5 APOH PLA2G7 CLU APOM APOA4 APOC3 APOC4 LCAT PON1 PLTP APOE APOC2 APOA1 CETP HPR APOA2 APOC1 APOL1

Set: GOCC_HIGH_DENSITY_LIPOPROTEIN_PARTICLE
high-density lipoprotein particle
Exact source: GO:0034364
